Organism: Homo sapiens
Source: ChEA3, GTEx co-expression library
Content: the 300 genes whose expression follows the factor's most closely across GTEx samples

Co-expressed genes (300):
FCGR2A, RGS18, TLR8, EVI2B, PLXNC1, P2RY13, AQP9, TLR1, CSF2RB, IGSF6, SIRPB2, IL17RA, HCG27, GCA, CSF2RA, IL18RAP, ADGRE2, FPR2, SLC22A4, NCF2, ARL11, NFAM1, NAIP, APOBEC3A, GPR141,
RASGRP4, CXCR2, VIM-AS1, CSF3R, MNDA, TNFRSF10C, C16orf54, TLR4, NLRP12, LILRA2, GAPT, BST1, NLRC4, RIPOR2, RNF149, TMEM71, CLEC4A, SELL, KCNJ2, CARD8-AS1, ST20, NCF4, CLEC4E, LILRA6, KCNH7,
TLR5, HRH2, FGR, SRGN, PTAFR, ST8SIA4, HCK, SIGLEC9, TREML2, PGS1, GLT1D1, TNFSF13B, FPR1, PIK3CG, SELPLG, LILRB3, FCGR1BP, BIN2, TAS2R40, TLR6, MEFV, SIRPB1, C5AR2, H3-3A, DOK3,
KCNE1, ITGAM, ZDHHC18, AP5B1, SLC12A9, KIAA0825, RGS19, S1PR4, IRAK3, FCGR3B, S100Z, CYTH4, CKLF, PLBD1, TLR2, CLEC4D, UBXN2B, ARHGDIB, RARA-AS1, REM2, CXCR1, CR1, LINC01270, TPK1, C19orf38,
ALOX5, JAML, PYGL, C3orf62, CYB5R4, SIGLEC5, FFAR2, NFE4, NFE2, FRAT2, STX11, TIPE2, PEAK3, GLIPR2, GMFG, PELATON, ABTB1, LILRA1, NHSL2, TBXAS1, FYB1, PIRAT1, VNN2, LINC01271, MYO1F,
FUT7, CEACAM4, VSIR, CYRIB, NPL, FCER1G, CPPED1, FAM157A, TYROBP, SLA, RNF24, CD300LF, PROK2, FRAT1, LRRC25, XPO6, ICAM3, CD53, LINC01410, INKA2, SDCBP, ITGAX, PTPRC, UBR5-DT, ARRB2,
PPM1M, APBB1IP, ALOX5AP, NME8, CCR2, IFITM2, LITAF, LY96, MSL3, KCNE3, ZNF230, GPR65, ZNF467, SPI1, DPEP2, FGD3, AOAH-IT1, FCGR1A, OSCAR, DISC1, LILRA5, SMAP2, LINC00937, VAV1, ADAM8,
ALPL, PSTPIP1, LINC00243, SLC31A2, C1orf162, SAMSN1, NCF4-AS1, DYSF, SIGLEC14, ARHGAP25, BMX, ZBTB34, LINC02285, LCP1, IL18R1, AGTPBP1, CLEC12A, CLEC7A, MYD88, LYN, MMP25, SORL1, LINC00528, MSRB1, FBXL5,
PPP1R3D, GMIP, DHRS13, GPSM3, ADGRG3, BASP1-AS1, MCEMP1, MILR1, SENCR, TUBB1, C3orf86P, IL10RB, TNFSF8, ADGRE3, QTGAL, FLOT2, GIMAP2, LUCAT1, LAT2, MAK, MKNK1-AS1, PREX1, LINC01506, NCF1B, CFP,
RGL4, NINJ2, SNX20, CYP1B1-AS1, HBB, MAPK14, IMPDH1, PIK3CD-AS1, RP2, LAPTM5, TASL, ITGB2, HK3, RALB, CCR1, JAK3, TREML3P, ARHGAP9, CD33, SECTM1, CEP19, GNG10, SIGLEC7, TLR9, AGTRAP,
LST1, NAMPT, RHOG, WAS, PHF21A, LINC01907, DDX60L, USB1, RIN3, THEMIS2, FAM151B, NCF1C, CEACAM3, CSGALNACT2, CDC42SE1, LINC02288, LINC00593, CTBS, LILRB2, CST7, C5orf67, ARHGAP15, CFLAR-AS1, GCM1, ALPK1,
USP15, MXD3, PILRA, SHKBP1, NMI, CD300C, APOBR, VASP, TREM1, IFNAR2, HPSE, HCLS1, NRBF2, COTL1, PSMB8-AS1, C3AR1, LINC02289, LINC02218, CNEP1R1, HLA-C, XKR8, CYBC1, OLAH, ARHGAP26, CIDEB

Transcription factor: CREB5 (cAMP responsive element binding protein 5)
